# immunodeficiency 88

Organism: Homo sapiens
Source: Rat Genome Database disease ontology annotations
Evidence codes: IAGP association of genotype and phenotype

A primary immunodeficiency disease that is characterized by the development of disseminated mycobacterial disease following vaccination with BCG and that has material basis in homozygous mutation in the TBX21 gene on chromosome 17q21.

Genes annotated directly (1):
- TBX21 (T-box transcription factor 21): susceptibility, IAGP from OMIM

Identifier: DOID:0061058
Synonyms: IMD88; immunodeficiency 88, mycobacteriosis, autosomal recessive
Parent terms: is a autosomal recessive disease; is a primary immunodeficiency disease; is a Mycobacterium Infections
